# autosomal recessive dyskeratosis congenita 3

Organism: Homo sapiens
Source: Alliance of Genome Resources disease annotations
Evidence codes: IAGP association of genotype and phenotype

A dyskeratosis congenita that has material basis in an autosomal recessive mutation of the WRAP53 gene on chromosome 17p13.1.

Associated genes (1):
- WRAP53 (WD repeat containing antisense to TP53): implicated, IAGP

Identifier: DOID:0070019
Synonyms: DKCB3; WRAP53-RELATED CONDITION
Parent terms: is a Autosomal Recessive Dyskeratosis Congenita
